# TRIM33 (tripartite motif containing 33)

Organism: Homo sapiens
Source: ChIP-Atlas target genes
Method: ChIP-seq peaks within 1 kb of the transcription start site, averaged over public experiments; at most 1,000 genes are listed

Genes ranked by mean peak score (5):
TRIM49D2, TRIM49D1, SLC35E2B, MTRNR2L8, IFNB1
